Organism: Arabidopsis thaliana
Source: Gene Ontology annotations
Aspect: molecular function
Evidence codes: ISS sequence or structural similarity

Genes annotated directly (1):
- NIR1: enables, ISS PMID:7894060

GO term: nitrite reductase (NO-forming) activity
Catalysis of the reaction: nitric oxide + Fe(III)-[cytochrome c] + H2O = Fe(II)-[cytochrome c] + nitrite + 2 H+.
Identifier: GO:0050421
Synonyms: NO-forming nitrite reductase (cytochrome) activity; NO-forming nitrite reductase activity
Parent terms: is a oxidoreductase activity, acting on other nitrogenous compounds as donors, cytochrome as acceptor; is a nitrite reductase activity
